Disease: tyrosinemia
Species: Danio rerio
Database: Alliance of Genome Resources disease annotations
Description: An amino acid metabolic disorder that involves impaired break down of the amino acid tyrosine.
Identifier: DOID:9275
Synonyms: FAH deficiency; fumarylacetoacetase deficiencies; fumarylacetoacetase deficiency; fumarylacetoacetase deficiency disease; fumarylacetoacetase deficiency diseases; Hereditary Tyrosinemia
Parent terms: is a Metabolic Brain Diseases, Inborn; is a amino acid metabolic disorder
Child terms with annotated genes: tyrosinemia type II (1); tyrosinemia type I (1); tyrosinemia type III (2); hawkinsinuria (2)
Evidence codes: IEA electronic annotation

Associated genes (1):
- tat (tyrosine aminotransferase): implicated via orthology, IEA based on TAT (Hsa)

Further genes annotated to more specific terms (3):
fah, hpda, hpdb
